Disease: Disk, Herniated
Species: Homo sapiens
Database: DisGeNET, all sources
UMLS: C0242362
Class: Acquired Abnormality

Score below 0.1, mostly text-mined (31):
- TNF (tumor necrosis factor)
- IL6 (interleukin 6)
- MMP3 (matrix metallopeptidase 3)
- IL17B (interleukin 17B)
- IL20 (interleukin 20)
- ACAN (aggrecan)
- AKT1 (AKT serine/threonine kinase 1)
- AKT2 (AKT serine/threonine kinase 2)
- CHI3L1 (chitinase 3 like 1)
- COL9A2 (collagen type IX alpha 2 chain)
- CSF2 (colony stimulating factor 2)
- ELN (elastin)
- PTK2B (protein tyrosine kinase 2 beta)
- CXCL1 (C-X-C motif chemokine ligand 1)
- IL1B (interleukin 1 beta)
- CXCL8 (C-X-C motif chemokine ligand 8)
- IL10 (interleukin 10)
- IL17A (interleukin 17A)
- LAMC2 (laminin subunit gamma 2)
- MMP13 (matrix metallopeptidase 13)
- PIK3CA (phosphatidylinositol-4,5-bisphosphate 3-kinase catalytic subunit alpha)
- PIK3CB (phosphatidylinositol-4,5-bisphosphate 3-kinase catalytic subunit beta)
- PIK3CD (phosphatidylinositol-4,5-bisphosphate 3-kinase catalytic subunit delta)
- PIK3CG (phosphatidylinositol-4,5-bisphosphate 3-kinase catalytic subunit gamma)
- PTGS2 (prostaglandin-endoperoxide synthase 2)
- ARTN (artemin)
- ADAMTS4 (ADAM metallopeptidase with thrombospondin type 1 motif 4)
- ADAMTS3 (ADAM metallopeptidase with thrombospondin type 1 motif 3)
- AKT3 (AKT serine/threonine kinase 3)
- IL23A (interleukin 23 subunit alpha)
- MIR17 (microRNA 17)
